autosomal dominant nonsyndromic deafness 3B
Danio rerio, Alliance of Genome Resources disease annotations

An autosomal dominant nonsyndromic deafness that has material basis in mutation in the GJB6 gene on chromosome 13q12.

Identifier: DOID:0110565
Synonyms: autosomal dominant deafness 3B; AUTOSOMAL DOMINANT NONSYNDROMIC HEARING LOSS 3B; DFNA3B
Parent terms: is a autosomal dominant nonsyndromic deafness
Evidence codes: IEA electronic annotation

Associated genes (1):
- gjb8 (gap junction protein beta 8): implicated via orthology, IEA based on GJB6 (Hsa)
